SARS2 (Homo sapiens): relations recorded in curated interaction databases

SARS2 interacts with AATF (BioGRID) [PMID 31363146]; ACAD9 (BioGRID) [PMID 32877691]; APEX1 (BioGRID) [PMID 28986522]; AR (BIND) [PMID 16137620]; ATF2 (BIND) [PMID 15546613]; ATG16L1 (BioGRID) [PMID 30196744]; AUH (BioGRID) [PMID 32877691]; BLVRA (BIND) [PMID 16137620]; BPNT1 (IntAct/BioGRID) [PMID 28514442]; CALU (BioGRID) [PMID 22939629]; CARM1 (BIND) [PMID 16137620]; CASP3 (HPRD) [PMID 11331419]; CAVIN3 (BioGRID) [PMID 22939629]; CCNF (BioGRID) [PMID 36114006]; CCT6A (BioGRID) [PMID 35831314]; CCT8 (BioGRID) [PMID 35831314]; CDC6 (BIND) [PMID 16109380]; CDH2 (BioGRID) [PMID 22939629]; CHCHD2 (BioGRID) [PMID 27499296]; CISD3 (BioGRID) [PMID 27499296]; CLDN11 (BIND) [PMID 15924147]; CLEC16A (BioGRID) [PMID 36538041]; CLPP (BioGRID) [PMID 32628020]; COX4I1 (BioGRID) [PMID 34079125]; CREBBP (BIND) [PMID 15829968].
SARS2 interacts with CTNNB1 (BIND) [PMID 15829968]; CUL3 (IntAct/BioGRID) [PMID 21145461, 35563538]; DDRGK1 (BioGRID) [PMID 32807901]; DMWD (IntAct/BioGRID) [PMID 19615732]; DNAJA3 (BioGRID) [PMID 33957083]; E2F4 (BIND/BioGRID) [PMID 11799067, 15525513, 15782160, 35253629]; EEF1A1 (HPRD) [PMID 15109557]; EGLN3 (BioGRID) [PMID 26972000]; EP300 (BIND) [PMID 16137620]; ESR1 (BioGRID) [PMID 20348541]; EXD2 (BioGRID) [PMID 32877691]; FBXO17 (IntAct/BioGRID) [PMID 26186194, 28514442]; FHIP1B (IntAct) [PMID 34882091]; FHIP2B (IntAct) [PMID 34882091]; FOXA1 (BioGRID) [PMID 30572598]; GLUD1 (BioGRID) [PMID 31536960]; GUF1 (BioGRID) [PMID 33961781]; HARS2 (BioGRID) [PMID 26344197]; HLCS (IntAct) [PMID 35914814]; HMGA1 (BIND) [PMID 15924147]; HNF4A (BIND) [PMID 14988562]; HSCB (IntAct/BioGRID) [PMID 28380382, 33957083]; HSP90AB1 (IntAct) [PMID 22939624]; HSPD1 (IntAct/BioGRID) [PMID 29568061]; IFI16 (IntAct/BioGRID) [PMID 25665578].
SARS2 interacts with IGF1R (IntAct/BioGRID) [PMID 35384245]; ILF2 (BioGRID) [PMID 22939629]; ILF3 (BioGRID) [PMID 22939629]; IMMP1L (IntAct/BioGRID) [PMID 31617661]; JUN (BIND/IntAct) [PMID 15546613, 25609649]; KAT5 (BIND) [PMID 15829968]; KCMF1 (IntAct/BioGRID) [PMID 25582440, 26186194, 28514442, 33961781]; KEAP1 (IntAct) [PMID 34591642]; KIF14 (BioGRID) [PMID 31586073]; LRWD1 (BioGRID) [PMID 33961781]; MAPK1 (BioGRID) [PMID 35831314]; MATR3 (BioGRID) [PMID 22939629]; MBD3 (BIND) [PMID 14633992]; MCM5 (BIND) [PMID 16109380]; MCUR1 (BioGRID) [PMID 32877691]; MECP2 (BIND) [PMID 14633992]; MED1 (BIND) [PMID 16137620]; MGST3 (IntAct) [PMID 29568061]; MRM1 (BioGRID) [PMID 29568061]; MRPL58 (IntAct/BioGRID) [PMID 20186120]; MTHFD1 (BioGRID) [PMID 22939629]; MTIF2 (BioGRID) [PMID 32877691]; MTRF1L (BioGRID) [PMID 32877691]; NCOA1 (BIND) [PMID 16137620]; NCOA2 (BIND) [PMID 16137620].
SARS2 interacts with NCOA3 (BIND) [PMID 16137620]; NDUFS7 (BioGRID) [PMID 33961781]; NENF (BioGRID) [PMID 22939629]; NF2 (BioGRID) [PMID 26549023]; NFATC1 (BioGRID) [PMID 27637333]; NIPSNAP3A (BioGRID) [PMID 33961781]; NTAQ1 (IntAct/BioGRID) [PMID 32296183]; NTRK1 (BioGRID) [PMID 25921289]; OGT (BioGRID) [PMID 32994395]; ORC1 (BIND) [PMID 16109380]; ORC2 (BIND) [PMID 15910003, 16109380]; ORC4 (BIND) [PMID 16109380]; PDHA1 (BioGRID) [PMID 34079125]; PDK1 (IntAct/BioGRID) [PMID 29568061]; PLEKHA4 (BioGRID) [PMID 31091453]; POLR2A (BIND) [PMID 15899964]; PPT2 (BioGRID) [PMID 22939629]; PPTC7 (BioGRID) [PMID 27499296]; PRKN (BioGRID) [PMID 35256949, 35509820]; PTPN14 (IntAct) [PMID 22810586]; PUF60 (IntAct/BioGRID) [PMID 17353931]; PYHIN1 (BioGRID) [PMID 25665578]; RAD21 (BioGRID) [PMID 22145905]; RAF1 (BioGRID) [PMID 36244648]; RBL2 (BIND) [PMID 15525513].
SARS2 interacts with RECQL4 (BioGRID) [PMID 29229926]; RUFY1 (BioGRID) [PMID 35831314]; RUVBL1 (BIND) [PMID 15829968]; SBDS (BioGRID) [PMID 26344197]; SERPINB13 (BIND) [PMID 15829968]; SIRT4 (IntAct) [PMID 25525879]; SP1 (BIND) [PMID 15838506]; SPATA20 (BioGRID) [PMID 27499296]; SPTAN1 (BioGRID) [PMID 22939629]; SQSTM1 (IntAct) [PMID 20562859]; TAF1 (BIND) [PMID 15899964, 15988478]; TARS1 (BioGRID) [PMID 26344197]; TBP (BIND) [PMID 16137620]; TMEM237 (BioGRID) [PMID 35831314]; TOP3B (BioGRID) [PMID 35748872]; TP53 (BIND/IntAct) [PMID 16009130, 22653443]; TP73 (BIND) [PMID 15893728]; TRIM67 (BioGRID) [PMID 36215168]; TRMT10C (IntAct) [PMID 18984158]; TRMT61B (IntAct/BioGRID) [PMID 29568061]; TSFM (BioGRID) [PMID 32877691]; TUFM (BioGRID) [PMID 22939629]; TULP3 (BioGRID) [PMID 33187986]; UBE2A (BioGRID) [PMID 25582440]; UBE2B (BioGRID) [PMID 25582440].
SARS2 interacts with UBR4 (BioGRID) [PMID 33961781]; UFL1 (BioGRID) [PMID 32807901]; USP15 (BioGRID) [PMID 28276505, 33961781]; USP44 (IntAct/BioGRID) [PMID 19615732]; VWA8 (BioGRID) [PMID 33961781]; XRCC5 (BIND) [PMID 15910003]; ZRANB1 (BioGRID) [PMID 35944360].